Organism: Homo sapiens
Source: DGIdb

Targets (17):
- GABRG1 (gamma-aminobutyric acid type A receptor subunit gamma1): positive modulator; ChEMBL
- GABRQ (gamma-aminobutyric acid type A receptor subunit theta): positive modulator; ChEMBL
- GABRA2 (gamma-aminobutyric acid type A receptor subunit alpha2): positive modulator; ChEMBL
- CYP3A4 (cytochrome P450 family 3 subfamily A member 4): DTC
- GABRD (gamma-aminobutyric acid type A receptor subunit delta): positive modulator; ChEMBL
- GABRG3 (gamma-aminobutyric acid type A receptor subunit gamma3): positive modulator; ChEMBL
- GABRB2 (gamma-aminobutyric acid type A receptor subunit beta2): positive modulator; ChEMBL
- GABRA5 (gamma-aminobutyric acid type A receptor subunit alpha5): positive modulator; ChEMBL
- GABRA3 (gamma-aminobutyric acid type A receptor subunit alpha3): positive modulator; ChEMBL
- GABRE (gamma-aminobutyric acid type A receptor subunit epsilon): positive modulator; ChEMBL
- GABRP (gamma-aminobutyric acid type A receptor subunit pi): positive modulator; ChEMBL
- GABRB3 (gamma-aminobutyric acid type A receptor subunit beta3): positive modulator; ChEMBL
- GABRA6 (gamma-aminobutyric acid type A receptor subunit alpha6): positive modulator; ChEMBL
- GABRG2 (gamma-aminobutyric acid type A receptor subunit gamma2): positive modulator; ChEMBL
- GABRA4 (gamma-aminobutyric acid type A receptor subunit alpha4): positive modulator; ChEMBL
- GABRB1 (gamma-aminobutyric acid type A receptor subunit beta1): positive modulator; ChEMBL
- GABRA1 (gamma-aminobutyric acid type A receptor subunit alpha1): positive modulator; ChEMBL

Compound: THIAMYLAL SODIUM
